Gene list: Anemia, Hemolytic
Species: Homo sapiens
Database: Enrichr library DisGeNET
Set type: genes associated with a disease
Resource: https://www.disgenet.org

Genes (117):
A2M, ABCG8, ABO, ACR, ADA, ADAMTS13, ADD2, AK1, ALAD, ALAS2, ALDOA, ANK1, ATN1, ATP7B, CD19, CD40LG, CD47, CD59, CD81, CDR3, CFH, COL4A1, CP, CR2, DHS,
DMTN, EIF2AK1, EPB41, EPB42, EPO, F3, FCGR2A, FCGR2B, FCGR2C, FECH, FLRT2, G6PD, GALT, GATA1, GCLC, GCLM, GP1BA, GPI, GSR, GSS, GSTK1, H6PD, HBA1, HBA2, HBB,
HFE, HK1, HMOX1, HPGDS, ICAM1, ICOS, IFNA1, IFNA13, IFNA2, IFNL3, ITPA, KCNN4, KDM6A, KLF1, KMT2D, KRT88P, LCAT, MIR451A, MS4A1, MT-CO2, MTHFR, NFKB1, NFKB2, NRAS, NT5C3A,
NT5E, PAEP, PFKM, PGK1, PGK1P2, PGK2, PIEZO1, PIGA, PIGT, PKLR, PPARA, PRDX2, PRKCD, PRKG1, PTGS2, RHAG, RN7SL263P, SIRPA, SLC2A1, SLC35A2, SLC4A1, SLC4A11, SLC6A3, SLCO6A1, SLEH1,
SMARCA5, SPTA1, SPTB, STOM, TFRC, TNFRSF13B, TNFRSF13C, TNFSF12, TPI1, UBL4A, UGCG, UGT1A, UGT1A1, UROD, UROS, WAS, WIPF1
